Organism: Homo sapiens
Source: MSigDB 2026.2.Hs, GO cellular component

Members (18):
NALCN, NALF1, SCN10A, SCN11A, SCN1A, SCN1B, SCN2A, SCN2B, SCN3A, SCN3B, SCN4A, SCN4B, SCN5A, SCN7A, SCN8A, SCN9A, UNC79, UNC80

Set: GOCC_VOLTAGE_GATED_SODIUM_CHANNEL_COMPLEX
voltage-gated sodium channel complex
Exact source: GO:0001518
